Curated Gene Ontology annotations of one organism
Evidence codes: IDA direct assay

kappa-carrageenase activity (molecular function, GO:0033918)
- cgk-k142a (GH16 domain-containing protein): enables, IDA PMID:22451392

Organism: Pseudoalteromonas tetraodonis
